Organism: Canis lupus familiaris
Source: Gene Ontology annotations
Aspect: molecular function
Evidence codes: IEA electronic annotation

Genes annotated directly (1):
- BCKDHA: enables, IEA

GO term: branched-chain 2-oxo acid dehydrogenase activity
Catalysis of the reaction: N(6)-[(R)-lipoyl]-L-lysyl-[dihydrolipoyllysine-residue (2-methylpropanoyl)transferase] + 3-methyl-2-oxobutanoate + H+ = N(6)-[(R)-S(8)-2-methylpropanoyldihydrolipoyl]-L-lysyl-[dihydrolipoyllysine-residue (2-methylpropanoyl)transferase] + CO2. Also acts on 4-methyl-2-oxopentanoate and (S)-3-methyl-2-oxopentanoate, so that it acts on the 2-oxo acids that derive from the action of transaminases on valine, leucine and isoleucine.
Identifier: GO:0003863
Parent terms: is a oxidoreductase activity, acting on the aldehyde or oxo group of donors, disulfide as acceptor
